# DNA biosynthetic process

Organism: Escherichia coli K-12
Source: Gene Ontology annotations
Aspect: biological process
Evidence codes: IEA electronic annotation

The biosynthetic process resulting in the formation of DNA.

Genes annotated directly: involved in, IEA (9):
- dnaQ (DNA polymerase III subunit epsilon)
- polA (DNA polymerase I)
- holD (DNA polymerase III subunit psi)
- dnaE (DNA polymerase III subunit alpha)
- holB (DNA polymerase III subunit delta')
- polB (DNA polymerase II)
- holC (DNA polymerase III subunit chi)
- holE (DNA polymerase III subunit theta)
- holA (DNA polymerase III subunit delta)

Complexes and other annotated entities (2):
- DNA polymerase III holoenzyme complex: involved in, IEA
- DNA polymerase III core complex: involved in, IEA

Further genes annotated to more specific terms (10):
dnaN, umuC, apaG, ybjD, recA, umuD, recR, rarA, dinB, recF

Identifier: GO:0071897
Synonyms: DNA anabolism; DNA biosynthesis; DNA formation; DNA synthesis
Parent terms: is a DNA metabolic process; is a nucleic acid biosynthetic process
Child terms with annotated genes: DNA synthesis involved in DNA repair (5); DNA synthesis involved in DNA replication (6)
